CID 670282
Homo sapiens, DGIdb

Targets (6):
- TP53 (tumor protein p53): DTC
- SMN2 (survival of motor neuron 2, centromeric): DTC
- NPC1 (NPC intracellular cholesterol transporter 1): DTC
- SMN1 (survival of motor neuron 1, telomeric): DTC
- RAB9A (RAB9A, member RAS oncogene family): DTC
- ATAD5 (ATPase family AAA domain containing 5): DTC
